Organism: Homo sapiens
Source: Harmonizome dataset GO Molecular Function Annotations 2023
Set type: molecular function
Association: gene-molecular function associations from curated gene annotations
Measurement: association by literature curation

Genes (11):
- CCL8 (C-C motif chemokine ligand 8)
- APOC2 (apolipoprotein C2)
- FYN (FYN proto-oncogene, Src family tyrosine kinase)
- ARHGAP6 (Rho GTPase activating protein 6)
- CCL3 (C-C motif chemokine ligand 3)
- SRC (SRC proto-oncogene, non-receptor tyrosine kinase)
- BTK (Bruton tyrosine kinase)
- STX4 (syntaxin 4)
- CCL5 (C-C motif chemokine ligand 5)
- LCK (LCK proto-oncogene, Src family tyrosine kinase)
- PDPK1 (3-phosphoinositide dependent protein kinase 1)

Set: phospholipase activator activity
Increases the activity of a phospholipase, an enzyme that catalyzes of the hydrolysis of a glycerophospholipid. (Gene Ontology, GO_0016004)
Link: http://amigo.geneontology.org/amigo/term/GO:0016004
